Organism: Homo sapiens
Source: Human Phenotype Ontology gene annotations

Genes with this phenotype in their diseases (2):
- ALDH1A3 (aldehyde dehydrogenase 1 family member A3): isolated microphthalmia 8 (OMIM:615113, 1/3)
- SMOC1 (SPARC related modular calcium binding 1): Microphthalmia with limb anomalies (ORPHA:1106, very frequent)

Phenotype: True anophthalmia
Absence of globe, optic nerve, chiasm and optic tracts. No evidence of ocular tissue on MRI scan or examination.
Identifier: HP:0011478
Synonyms: Complete anophthalmia; Complete anophthalmos; Completely missing eyeball; Total anophthalmia; Total anophthalmos
Parent terms: is a Anophthalmia
